SLC7A5P1 (Homo sapiens): relations recorded in MSigDB transcription factor motif sets

SLC7A5P1 has its expression controlled by MYC.